Disease: acute kidney tubular necrosis
Species: Caenorhabditis elegans
Database: Alliance of Genome Resources disease annotations
Description: An acute kidney failure that is characterized by necrosis of epithelial tubule cells.
Identifier: DOID:12556
Synonyms: acute renal failure with lesion of tubular necrosis; acute renal failure with tubular necrosis; acute tubular necrosis; acute tubule necrosis; ATN - acute tubular necrosis; Lower Nephron Nephroses
Parent terms: is a acute kidney failure
Evidence codes: IEA electronic annotation

Associated genes (4):
- ZK673.2 (putative adenylate kinase isoenzyme ZK673.2): marker via orthology, IEA based on Ak4 (Rno)
- gsr-1 (Glutathione reductase, mitochondrial): marker via orthology, IEA based on Gsr (Rno)
- tig-2 (TGF-beta family profile domain-containing protein): marker via orthology, IEA based on Bmp7 (Rno)
- dbl-1 (Protein dbl-1): marker via orthology, IEA based on Bmp7 (Rno)
